Compound: HISPIDIN
Species: Homo sapiens
Database: DGIdb

Targets (9):
- APEX1 (apurinic/apyrimidinic endodeoxyribonuclease 1): DTC
- EHMT2 (euchromatic histone lysine methyltransferase 2): DTC
- FEN1 (flap structure-specific endonuclease 1): DTC
- MPHOSPH8 (M-phase phosphoprotein 8): DTC
- POLB (DNA polymerase beta): DTC
- POLH (DNA polymerase eta): DTC
- POLI (DNA polymerase iota): DTC
- POLK (DNA polymerase kappa): DTC
- RECQL (RecQ like helicase): DTC
